GO term: release of cytochrome c from mitochondria
Species: Danio rerio
Database: Gene Ontology annotations
Description: The process that results in the movement of cytochrome c from the mitochondrial intermembrane space into the cytosol, which is part of the apoptotic signaling pathway and leads to caspase activation.
Identifier: GO:0001836
Parent terms: is a apoptotic mitochondrial changes; part of apoptotic signaling pathway
Aspect: biological process
Evidence codes: IBA biological aspect of ancestor

Genes annotated directly (2):
- bcl2b (BCL2 apoptosis regulator b): involved in, IBA
- bcl2l16 (BCL2 like 16): involved in, IBA
